# brainstem (part 2 of 5)

Organism: Mus musculus
Source: Alliance of Genome Resources curated wild-type expression
Aspect: anatomical structure

Genes expressed here, continued:
- Sox18: (TS28, knock-in reporter) PMID:24194600
- Wiz: (TS28, RNA in situ) PMID:16602821
- Chrna2: (TS28, knock-in reporter); (TS28, RT-PCR)
- Rnf121 (ring finger protein 121): (TS28, knock-in reporter) PMID:24194600
- Bhlhe40: (TS28, knock-in reporter) PMID:24194600
- Cryab: (TS28, RNA in situ) PMID:16602821
- Pde7b: (TS28, RNA in situ) PMID:16602821
- Barhl1: (TS22, RNA in situ) PMID:16364898; (TS24, RNA in situ) PMID:10814725; 2 more
- Zic1: (TS28, RNA in situ) PMID:16602821
- Dmac2l: (TS28, knock-in reporter) PMID:24194600
- Eif4h: (TS28, knock-in reporter) PMID:24194600
- Sfswap: (TS28, RNA in situ) PMID:16602821
- Grin3a: (TS28, knock-in reporter) PMID:24194600
- Cldn1: (TS28, RNA in situ) PMID:16602821
- Cnr1: (TS28, RNA in situ) PMID:16602821
- Dcaf10: (TS28, knock-in reporter) PMID:24194600
- Hgsnat: (TS28, RNA in situ) PMID:16602821
- Rbm39: (TS28, RNA in situ) PMID:16602821
- Kcnj11: (TS28, knock-in reporter) PMID:24194600
- Gbx1: (TS28, knock-in reporter) PMID:24194600
- Gkap1: (TS28, knock-in reporter) PMID:24194600
- Lingo1: (TS24, immunohistochemistry) PMID:18186492; (TS28, RNA in situ) PMID:16602821
- Plk3: (TS28, RNA in situ) PMID:16602821
- Cdh18: (TS28, RNA in situ) PMID:16602821
- Cadps: (TS28, RNA in situ) PMID:16602821
- Dapk1: (TS28, RNA in situ) PMID:16602821; (TS28, knock-in reporter) PMID:24194600
- Rps27: (TS28, RNA in situ) PMID:16602821
- Col3a1: (TS28, RNA in situ) PMID:16602821
- Ghr: (TS28, RNA in situ) PMID:16602821
- Ttr: (TS28, RNA in situ) PMID:16602821
- Ptprk: (TS28, RNA in situ) PMID:16602821
- Fgf3: (TS22, RNA in situ) PMID:16123981
- Dnaja1: (TS28, knock-in reporter) PMID:24194600
- Slc8a3: (TS28, knock-in reporter) PMID:24194600
- Plxna4 (plexin A4): (TS24, RNA in situ) PMID:12591607
- Megf9: (TS28, RT-PCR) PMID:16981854
- Olig1: (TS28, RNA in situ) PMID:16602821
- Plpp3: (TS28, knock-in reporter) PMID:24194600
- Ufd1: (TS28, RT-PCR) PMID:14614146
- Hira: (TS28, RT-PCR) PMID:14614146; (TS28, RNA in situ) PMID:16602821
- Slc4a10: (TS28, knock-in reporter) PMID:24194600
- Gabrg2: (TS28, RNA in situ) PMID:16602821
- Cdh5: (TS28, RNA in situ) PMID:16602821
- Ppp2cb: (TS28, RNA in situ) PMID:16602821; (TS28, knock-in reporter) PMID:24194600
- Clcc1: (TS28, knock-in reporter) PMID:24194600
- Hibadh: (TS28, knock-in reporter) PMID:24194600; (TS28, RNA in situ) PMID:16602821
- Nub1 (negative regulator of ubiquitin-like proteins 1): (TS28, knock-in reporter) PMID:24194600
- Trp53: (TS28, RNA in situ) PMID:16602821; (TS28, knock-in reporter) PMID:24194600; 1 more
- Rpl7l1: (TS28, knock-in reporter) PMID:24194600
- Tsc2: (TS28, RNA in situ) PMID:16602821
- Rbm4b: (TS28, knock-in reporter) PMID:24194600
- Mapk11: (TS28, knock-in reporter) PMID:24194600
- Dhx16: (TS28, knock-in reporter) PMID:24194600
- Igfbp5: (TS28, RNA in situ) PMID:16602821
- Vax1: (TS28, knock-in reporter) PMID:24194600
- Lpar2: (TS28, RNA in situ) PMID:16602821
- Atg4b: (TS28, RNA in situ) PMID:16602821
- Dusp11: (TS28, RNA in situ) PMID:16602821
- Dusp18: (TS28, RNA in situ) PMID:16602821
- Eif3h: (TS28, RNA in situ) PMID:16602821
- Tuba1a (tubulin, alpha 1A): (TS28, RNA in situ) PMID:17584854; (TS24, RNA in situ) PMID:17584854; 1 more
- Ptpn5: (TS28, RNA in situ) PMID:16602821
- Adsl: (TS28, RNA in situ) PMID:16602821
- Actr5: (TS28, knock-in reporter) PMID:24194600
- Akr1d1: (TS28, knock-in reporter) PMID:24194600
- Eml4 (echinoderm microtubule associated protein like 4): (TS28, RT-PCR) PMID:17196341; (TS28, western) PMID:17196341
- Exoc8: (TS28, knock-in reporter) PMID:24194600
- Cysltr1: (TS28, RNA in situ) PMID:16602821
- Fbxo30: (TS28, knock-in reporter) PMID:24194600
- Farp2: (TS24, RNA in situ) PMID:12935915; (TS22, RNA in situ) PMID:12935915; 2 more
- Efnb2: (TS28, RNA in situ) PMID:16602821
- Slc17a6: (TS26, immunohistochemistry) PMID:23103168; (TS26, immunohistochemistry) PMID:18854036; 3 more
- Col9a3: (TS28, RNA in situ) PMID:16602821
- Furin: (TS28, knock-in reporter) PMID:24194600
- Adra2c: (TS28, RNA in situ) PMID:16602821
- Dusp16: (TS28, RNA in situ) PMID:16602821
- Ccl5: (TS28, RNA in situ) PMID:16602821
- Ccl12: (TS28, RNA in situ) PMID:16602821
- Phip: (TS28, RNA in situ) PMID:16602821
- Timm10b: (TS28, knock-in reporter) PMID:24194600
- Lrig2: (TS28, RNA in situ) PMID:16602821
- Oprm1 (opioid receptor, mu 1): (TS21, RNA in situ) PMID:9502813
- Elf3: (TS28, RNA in situ) PMID:16602821
- Ier5 (immediate early response 5): (TS28, RNA in situ) PMID:16602821
- Nsmf: (TS28, RNA in situ) PMID:16602821
- Mylip: (TS28, knock-in reporter) PMID:24194600
- Chlsn: (TS28, knock-in reporter) PMID:24194600
- Pax7: (TS28, knock-in reporter) PMID:24194600
- Adrb2: (TS28, RNA in situ) PMID:16602821
- Ppt2: (TS28, knock-in reporter) PMID:24194600
- Ly6k: (TS28, RNA in situ) PMID:16602821
- Odc1: (TS28, knock-in reporter) PMID:24194600; (TS28, RNA in situ) PMID:16602821
- Sema4a: (TS28, RNA in situ) PMID:16602821
- Steap1: (TS28, RNA in situ) PMID:16602821
- Efnb3: (TS28, RNA in situ) PMID:16602821
- Twist1: (TS28, RNA in situ) PMID:16602821
- Cit: (TS28, RNA in situ) PMID:16602821
- Kcnab3: (TS28, RNA in situ) PMID:16602821
- Adora2a (adenosine A2a receptor): (TS28, RNA in situ) PMID:16602821
- Ube2o: (TS28, knock-in reporter) PMID:24194600
- Nrxn1: (TS28, knock-in reporter) PMID:24194600
- Ebag9: (TS28, RNA in situ) PMID:16602821
- Prmt3: (TS28, RNA in situ) PMID:16602821
- Leng8 (leukocyte receptor cluster (LRC) member 8): (TS28, RNA in situ) PMID:16602821
- Leprotl1: (TS28, knock-in reporter) PMID:24194600
- Akr1b8: (TS28, knock-in reporter) PMID:24194600
- Senp2 (SUMO/sentrin specific peptidase 2): (TS28, RNA in situ) PMID:16602821
- Wfdc2: (TS28, RNA in situ) PMID:16602821
- Epha2: (TS28, RNA in situ) PMID:16602821
- Cybb: (TS28, knock-in reporter) PMID:24194600
- Phactr4: (TS28, RNA in situ) PMID:16602821
- Actl6a: (TS28, RNA in situ) PMID:16602821
- Isca1: (TS28, knock-in reporter) PMID:24194600
- Il1a: (TS28, knock-in reporter) PMID:24194600
- Fam3c: (TS28, western) PMID:27256505; (TS28, immunohistochemistry) PMID:27256505
- Fer: (TS28, RNA in situ) PMID:16602821
- Dnase1l2: (TS28, knock-in reporter) PMID:24194600
- Cdh20 (cadherin 20): (TS28, RNA in situ) PMID:16602821
- Pou6f1: (TS28, RNA in situ) PMID:16602821
- Ltbp3: (TS21, RNA in situ) PMID:7730318; (TS24, RNA in situ) PMID:7730318
- B3galnt1: (TS28, RT-PCR)
- Nhlrc2: (TS28, RNA in situ) PMID:16602821
- Tfap2b: (TS28, RNA in situ) PMID:16602821
- Dab1: (TS28, RNA in situ) PMID:16602821
- Amigo1: (TS28, knock-in reporter) PMID:24194600; (TS28, RNA in situ) PMID:16602821
- Marveld2: (TS28, knock-in reporter) PMID:24194600
- Nckap1: (TS28, RNA in situ) PMID:16602821
- Arrb2: (TS28, knock-in reporter) PMID:24194600
- Fgfr4: (TS28, RNA in situ) PMID:16602821
- Coq2: (TS28, knock-in reporter) PMID:24194600
- Atg16l1: (TS28, RNA in situ) PMID:16602821
- Cpt1c: (TS28, RNA in situ) PMID:16602821
- Rgs9: (TS28, RNA in situ) PMID:16602821
- Timp3: (TS28, knock-in reporter) PMID:24194600
- Acp2: (TS28, RNA in situ) PMID:16602821
- Tph2: (TS28, RNA in situ) PMID:16602821; (TS28, western) PMID:19181488
- Rnmt: (TS28, knock-in reporter) PMID:24194600
- Gli1: (TS28, RNA in situ) PMID:16602821
- Adra2a (adrenergic receptor, alpha 2a): (TS28, RNA in situ) PMID:16602821
- Rab40c: (TS28, knock-in reporter) PMID:24194600
- Ap2b1: (TS28, RNA in situ) PMID:16602821
- Cxcl13: (TS28, RNA in situ) PMID:16602821
- Crhr2: (TS28, RNA in situ) PMID:16602821
- Tgfbr1: (TS28, knock-in reporter); (TS28, RT-PCR)
- Hif1a (hypoxia inducible factor 1, alpha subunit): (TS28, RNA in situ) PMID:16602821
- Fbxl16: (TS28, knock-in reporter) PMID:24194600
- Cln8: (TS28, RNA in situ) PMID:16602821
- Ccnt2: (TS28, knock-in reporter) PMID:24194600
- Bdkrb1: (TS28, RT-PCR)
- Syn1 (synapsin I): (TS26, western) PMID:19723784; (TS26, immunohistochemistry) PMID:18854036
- Srgap2 (SLIT-ROBO Rho GTPase activating protein 2): (TS28, RNA in situ) PMID:16602821
- Ifnk: (TS28, knock-in reporter) PMID:24194600
- Ndufv1: (TS28, knock-in reporter) PMID:24194600
- Flt1: (TS28, RNA in situ) PMID:16602821
- Elof1: (TS28, knock-in reporter) PMID:24194600
- Htr1b: (TS28, knock-in reporter) PMID:24194600; (TS28, RNA in situ) PMID:16602821
- Slc7a14 (solute carrier family 7 (cationic amino acid transporter, y+ system), member 14): (TS28, RNA in situ) PMID:16602821
- Adra1b: (TS28, RNA in situ) PMID:16602821
- Gpnmb: (TS28, knock-in reporter) PMID:24194600
- Ncoa2: (TS28, RNA in situ) PMID:16602821
- Nup50: (TS28, RNA in situ) PMID:16602821
- Cmklr2: (TS28, knock-in reporter) PMID:24194600
- Eef1b2: (TS28, RNA in situ) PMID:16602821
- Rev3l: (TS28, knock-in reporter) PMID:24194600
- Gpr137b (G protein-coupled receptor 137B): (TS28, knock-in reporter) PMID:24194600
- Cfh: (TS28, RNA in situ) PMID:16602821
- Atmin: (TS28, RNA in situ) PMID:16602821
- Htr7: (TS28, RT-PCR); (TS28, knock-in reporter); 1 more
- Fyn: (TS28, northern) PMID:8570184
- Ccna2: (TS28, RNA in situ) PMID:16602821
- Emg1: (TS28, knock-in reporter) PMID:24194600
- Prr12 (proline rich 12): (TS28, RNA in situ) PMID:16602821
- Mbp: (TS23, RNA in situ) PMID:9736652; (TS28, RNA in situ) PMID:16602821; 1 more
- Ncam1: (TS28, RNA in situ) PMID:16602821
- Fzd6: (TS28, RT-PCR); (TS28, knock-in reporter)
- Trim21: (TS28, RNA in situ) PMID:16602821
- Adar: (TS28, knock-in reporter) PMID:24194600; (TS28, RNA in situ) PMID:16602821
- Lamp2 (lysosomal-associated membrane protein 2): (TS28, RNA in situ) PMID:16602821
- Kcnip3: (TS28, RT-PCR) PMID:11161465; (TS28, northern) PMID:11161465
- Cadm1: (TS28, RNA in situ) PMID:16602821
- Gm4129: (TS28, RNA in situ) PMID:16602821
- Ceacam14: (TS28, RNA in situ) PMID:16602821
- Foxa2: (TS28, RNA in situ) PMID:16602821
- Dok1: (TS28, RNA in situ) PMID:16602821
- 4930507D05Rik (RIKEN cDNA 4930507D05 gene): (TS28, RNA in situ) PMID:16602821
- Cldn12: (TS28, knock-in reporter) PMID:24194600
- Mlx: (TS28, knock-in reporter) PMID:24194600
- Flywch2: (TS28, knock-in reporter) PMID:24194600
- Nlgn2: (TS26, western) PMID:18854036
- Pibf1: (TS28, knock-in reporter) PMID:24194600
- Commd9: (TS28, knock-in reporter) PMID:24194600
- Ccl25: (TS28, RNA in situ) PMID:16602821
- Emc6: (TS28, knock-in reporter) PMID:24194600
- Sufu: (TS28, knock-in reporter) PMID:24194600; (TS28, RNA in situ) PMID:16602821
- Trib3: (TS28, RNA in situ) PMID:16602821
- Dpf2: (TS28, RNA in situ) PMID:16602821
- Ube3a: (TS28, RNA in situ) PMID:16602821; (TS28, western) PMID:24155239
- Pabpn1: (TS28, RNA in situ) PMID:16602821
- Becn1 (beclin 1, autophagy related): (TS28, RNA in situ) PMID:16602821
- Ppm1e: (TS28, RNA in situ) PMID:16602821
- Eef1a1: (TS28, RNA in situ) PMID:16602821
- Pisd: (TS28, RNA in situ) PMID:16602821
- Btbd8: (TS28, RNA in situ) PMID:16602821; (TS28, western) PMID:29262337
- Dnaja4: (TS28, knock-in reporter) PMID:24194600
- Apoe: (TS28, RNA in situ) PMID:16602821
- Bnip3l: (TS28, RNA in situ) PMID:16602821
- Polr2h: (TS28, knock-in reporter) PMID:24194600
- Rab34: (TS28, knock-in reporter) PMID:24194600
- Fgf15: (TS22, RNA in situ) PMID:16123981
- Whamm: (TS28, knock-in reporter) PMID:24194600
- Gabbr1: (TS28, knock-in reporter); (TS28, RNA in situ) PMID:16602821; 1 more
- Dach1: (TS28, knock-in reporter) PMID:24194600
- Mfap2: (TS28, RNA in situ) PMID:16602821
- Jup: (TS28, knock-in reporter) PMID:24194600
- Dclk1: (TS28, RNA in situ) PMID:16602821
- Clvs1: (TS28, knock-in reporter) PMID:24194600
- Aff3: (TS28, RNA in situ) PMID:16602821
- Myo1h: (TS28, knock-in reporter) PMID:24194600
- Ilk: (TS28, knock-in reporter) PMID:24194600
- Prpf40a: (TS28, RNA in situ) PMID:16602821
- Atg3: (TS28, knock-in reporter) PMID:24194600; (TS28, RNA in situ) PMID:16602821
- Trim59: (TS28, knock-in reporter) PMID:24194600
- Slc30a10: (TS28, RNA in situ) PMID:16602821
- Angpt2: (TS28, RNA in situ) PMID:16602821
- Rab36 (RAB36, member RAS oncogene family): (TS28, knock-in reporter) PMID:24194600
- Dact2: (TS28, knock-in reporter) PMID:24194600
- Pmpcb: (TS28, knock-in reporter) PMID:24194600
- Meis3: (TS28, knock-in reporter) PMID:24194600
- Tmem129: (TS28, knock-in reporter) PMID:24194600
- Adck2: (TS28, knock-in reporter) PMID:24194600
- Usp2: (TS28, knock-in reporter) PMID:24194600
- Hif1an: (TS28, RT-PCR) PMID:20399150
- Lama2: (TS26, immunohistochemistry) PMID:12900932
- Hspa5: (TS28, knock-in reporter) PMID:24194600
- Aldh7a1: (TS28, RNA in situ) PMID:16602821
- Kcnh3: (TS28, knock-in reporter) PMID:24194600
- Mettl22: (TS28, RNA in situ) PMID:16602821; (TS28, knock-in reporter) PMID:24194600
- Bex4: (TS28, knock-in reporter) PMID:24194600
- Ank1: (TS28, RNA in situ) PMID:16602821
- Trpv1: (TS28, RNA in situ) PMID:16602821
- Frzb: (TS28, RT-PCR)
- Slc17a5: (TS28, western) PMID:16023578
- Usp14: (TS28, RNA in situ) PMID:16602821
- Dcc: (TS28, RNA in situ) PMID:16602821
- Pcnx3: (TS28, knock-in reporter) PMID:24194600
- Znrd2: (TS24, northern) PMID:10512749
- Smim11: (TS28, knock-in reporter) PMID:24194600
- C1ql3: (TS28, RT-PCR) PMID:20525073
- Kcnc1 (potassium voltage gated channel, Shaw-related subfamily, member 1): (TS28, RT-PCR) PMID:21912965
- Ppp2r5a: (TS28, RNA in situ) PMID:15095873
- Atxn3: (TS28, western) PMID:15233999; (TS28, immunohistochemistry) PMID:15233999
- Kiz (kizuna centrosomal protein): (TS28, RNA in situ) PMID:16602821
- Ascc2: (TS28, knock-in reporter) PMID:24194600
- Lamc3 (laminin gamma 3): (TS28, RNA in situ) PMID:16602821
- Pkd2: (TS28, RNA in situ) PMID:16602821
- Atp1a3: (TS28, knock-in reporter) PMID:24194600; (TS28, western) PMID:26911348
- Cnot1: (TS28, RNA in situ) PMID:16602821
- Hnrnph3: (TS28, RNA in situ) PMID:16602821
- Tulp3: (TS28, knock-in reporter) PMID:24194600
- Map3k2 (mitogen-activated protein kinase kinase kinase 2): (TS28, RNA in situ) PMID:16602821
- Dtna: (TS28, RNA in situ) PMID:16602821
- Adcyap1: (TS28, RNA in situ) PMID:16602821
- Sdcbp: (TS28, RNA in situ) PMID:16602821
- Mrpl49: (TS28, RNA in situ) PMID:16602821
- Nlrp3: (TS28, RNA in situ) PMID:16602821
- Slc6a3: (TS28, knock-in reporter) PMID:24194600
- Cyp4v3: (TS28, RNA in situ) PMID:16602821
- Sulf2: (TS22, RNA in situ) PMID:20503373
- Dhcr24 (24-dehydrocholesterol reductase): (TS28, RNA in situ) PMID:16602821
- Xrcc3: (TS28, knock-in reporter) PMID:24194600
- Limch1: (TS28, knock-in reporter) PMID:24194600; (TS28, RNA in situ) PMID:16602821
- Adnp: (TS28, RNA in situ) PMID:16602821
- Cldn5: (TS28, RT-PCR) PMID:14614146; (TS28, RNA in situ) PMID:16602821
- Dbnl: (TS28, RNA in situ) PMID:16602821
- Dicer1: (TS28, knock-in reporter) PMID:24194600
- Atp8a1: (TS28, RT-PCR); (TS28, knock-in reporter)
- P2rx4: (TS28, RNA in situ) PMID:16602821
- Atxn2 (ataxin 2): (TS28, immunohistochemistry) PMID:9668173
- Hmga1: (TS28, knock-in reporter) PMID:24194600
- Cacna1s: (TS28, knock-in reporter) PMID:24194600; (TS28, RNA in situ) PMID:16602821
- Fitm2: (TS28, knock-in reporter) PMID:24194600
- Capn5: (TS28, RT-PCR); (TS28, knock-in reporter)
- Glrx3: (TS28, knock-in reporter) PMID:24194600
- Plxna3: (TS28, RNA in situ) PMID:16602821
- Stambp: (TS28, knock-in reporter) PMID:24194600
- Enc1: (TS28, RNA in situ) PMID:16602821
- Ppp2r2d: (TS28, RNA in situ) PMID:16602821
- Mmp8: (TS28, knock-in reporter) PMID:24194600
- Lima1 (LIM domain and actin binding 1): (TS28, knock-in reporter) PMID:24194600
- Pla2r1: (TS28, RNA in situ) PMID:16602821
- Nkx2-1: (TS28, RNA in situ) PMID:16602821
- Klk8: (TS28, RNA in situ) PMID:16602821
- Nmb: (TS28, knock-in reporter) PMID:24194600
- C3: (TS28, knock-in reporter) PMID:24194600
- Smad6 (SMAD family member 6): (TS28, RNA in situ) PMID:16602821
- Klf11: (TS28, RT-PCR) PMID:20201061; (TS27, RT-PCR) PMID:20201061; 2 more
- B3gnt3: (TS28, RT-PCR)
- Slc25a27 (solute carrier family 25, member 27): (TS28, western) PMID:19646951; (TS28, immunohistochemistry) PMID:19646951; 1 more
- Marchf3: (TS28, knock-in reporter) PMID:24194600
- Herc3: (TS28, RNA in situ) PMID:16602821
- Cpe: (TS28, RNA in situ) PMID:16602821
- Gak: (TS28, RNA in situ) PMID:16602821
- Lpar4: (TS28, western) PMID:41411209
- Hacd4: (TS28, RNA in situ) PMID:16602821
- Gbx2: (TS28, RNA in situ) PMID:8601031
- Boc (BOC cell adhesion associated, oncogene regulated): (TS28, knock-in reporter) PMID:24194600; (TS28, RNA in situ) PMID:16602821
- Ryr1: (TS27, RNA in situ) PMID:10788707; (TS28, RNA in situ) PMID:10788707; 2 more
- Rnf183: (TS28, knock-in reporter) PMID:24194600
- Epha1: (TS28, RNA in situ) PMID:16602821
- Cnn2 (calponin 2): (TS28, RNA in situ) PMID:16602821
- Dync1i2: (TS28, RT-PCR) PMID:20657784
- Adam23: (TS28, knock-in reporter) PMID:24194600
- Impa1: (TS28, western) PMID:23205734
- Arhgap23: (TS28, knock-in reporter) PMID:24194600
- Epha8: (TS28, RNA in situ) PMID:16602821
- Dnajc28: (TS28, knock-in reporter) PMID:24194600
- Cib1: (TS28, knock-in reporter) PMID:24194600
- Spint2: (TS28, RT-PCR) PMID:20152175
- Baz2a: (TS28, RNA in situ) PMID:16602821
- Dusp6: (TS28, RNA in situ) PMID:16602821
- Snx12: (TS28, western) PMID:22109349
- Rac1: (TS28, RNA in situ) PMID:16602821
- Osbpl1a: (TS28, RNA in situ) PMID:16602821
- Ctnnd1: (TS28, RNA in situ) PMID:16602821
- Grtp1: (TS28, RNA in situ) PMID:16602821
- Ppp6c: (TS28, RNA in situ) PMID:16602821
- Rbm26: (TS28, knock-in reporter) PMID:24194600
- Mobp: (TS28, RNA in situ) PMID:16602821
- Dst: (TS28, knock-in reporter) PMID:24194600
- Srgap3: (TS28, RNA in situ) PMID:16602821
- Bcl6 (B cell leukemia/lymphoma 6): (TS28, RNA in situ) PMID:16602821
- Gja4: (TS28, RNA in situ) PMID:16602821
- Rnf133: (TS28, knock-in reporter) PMID:24194600
- Zfp580: (TS28, knock-in reporter) PMID:24194600
- Akap10: (TS28, RNA in situ) PMID:16602821; (TS28, knock-in reporter) PMID:24194600
- Artn: (TS28, RNA in situ) PMID:16602821
- Robo2: (TS28, RNA in situ) PMID:16602821
- Dnajc7: (TS28, knock-in reporter) PMID:24194600
- Spata2: (TS28, RNA in situ) PMID:16602821
- Acsm2: (TS28, knock-in reporter) PMID:24194600
- Xpnpep3: (TS28, knock-in reporter) PMID:24194600
- Pecam1: (TS28, RNA in situ) PMID:16602821
- Cort: (TS28, RNA in situ) PMID:16602821
- Cln5: (TS28, RNA in situ) PMID:16602821
- Nlgn3: (TS28, RNA in situ) PMID:16602821; (TS26, western) PMID:18854036
- Tmem51: (TS28, knock-in reporter) PMID:24194600
- Rab3a: (TS26, western) PMID:19723784
- Plekhb1: (TS28, RNA in situ) PMID:16602821
- AB041806: (TS28, RNA in situ) PMID:16602821
- Cxcl9: (TS28, RNA in situ) PMID:16602821
- Cdh1: (TS28, RNA in situ) PMID:16602821
- Medag: (TS28, RNA in situ) PMID:16602821
- Slc17a7: (TS26, western) PMID:19723784; (TS26, western) PMID:18854036
- Cdh8: (TS28, RNA in situ) PMID:16602821
- Tubb2b (tubulin, beta 2B class IIB): (TS28, RT-PCR) PMID:20466094
- Nkx3-2: (TS28, RNA in situ) PMID:16602821
- Skil: (TS28, RNA in situ) PMID:16602821
- Sppl3: (TS28, RNA in situ) PMID:16602821
- Ppp1cc: (TS28, RNA in situ) PMID:16602821
- Trim5: (TS28, RNA in situ) PMID:16602821
- Cdkl5: (TS28, immunohistochemistry) PMID:18701457
- Dgkb: (TS28, RNA in situ) PMID:16602821
- Chn1: (TS28, knock-in reporter) PMID:24194600; (TS28, RNA in situ) PMID:16602821
- Paox: (TS28, RNA in situ) PMID:16602821
- Cflar: (TS28, RNA in situ) PMID:16602821
- Cbx2: (TS28, knock-in reporter) PMID:24194600
- Ccrl2: (TS28, RNA in situ) PMID:16602821
- Rtraf: (TS28, knock-in reporter) PMID:24194600
- Nop10: (TS28, knock-in reporter) PMID:24194600
- Cdh15: (TS28, RNA in situ) PMID:16602821
- Camk1: (TS28, knock-in reporter) PMID:24194600; (TS28, RNA in situ) PMID:16602821
- Igsf11: (TS28, knock-in reporter) PMID:24194600
- Wnt7a: (TS28, RNA in situ) PMID:16602821
- Hprt1: (TS28, RNA in situ) PMID:16602821
- Il12a: (TS28, knock-in reporter) PMID:24194600
- Lhx1 (LIM homeobox protein 1): (TS28, RNA in situ) PMID:16602821
- Unc5c: (TS28, RNA in situ) PMID:16602821
- Mapkbp1: (TS28, RNA in situ) PMID:16602821; (TS28, knock-in reporter) PMID:24194600
- Bpifa2: (TS28, RNA in situ) PMID:16602821
- Cdc42: (TS28, knock-in reporter) PMID:24194600
- Emx2: (TS28, RNA in situ) PMID:16602821
- Chgb (chromogranin B): (TS28, RNA in situ) PMID:16602821
- Cryge: (TS28, RNA in situ) PMID:16602821
- Park7: (TS28, RNA in situ) PMID:16602821
- Creb1: (TS28, western) PMID:20519520
- Chrnb3: (TS28, RNA in situ) PMID:15226823; (TS28, RNA in situ) PMID:16602821
- Dlx3: (TS28, RNA in situ) PMID:16602821
- Bbc3: (TS28, RNA in situ) PMID:16602821; (TS28, RT-PCR) PMID:24013501
- Serf1: (TS28, RNA in situ) PMID:16602821
- Chn2: (TS28, RNA in situ) PMID:16602821
- Grik1: (TS28, knock-in reporter) PMID:24194600
- Cd200: (TS28, RNA in situ) PMID:16602821
- Pdzk1ip1: (TS28, RNA in situ) PMID:16602821
- Sorbs1: (TS28, RNA in situ) PMID:16602821
- A330009N23Rik: (TS28, RNA in situ) PMID:16602821
- 4833439L19Rik: (TS28, RNA in situ) PMID:16602821
- Rer1: (TS28, knock-in reporter) PMID:24194600
- Gria3: (TS28, knock-in reporter); (TS28, RT-PCR)
- Fabp7: (TS28, RNA in situ) PMID:16602821
- Dusp12 (dual specificity phosphatase 12): (TS28, RNA in situ) PMID:16602821
- Folh1: (TS28, knock-in reporter) PMID:24194600
- Dhx57: (TS28, RNA in situ) PMID:16602821
- Ap1g1: (TS28, knock-in reporter) PMID:24194600
- Wdr12: (TS28, RNA in situ) PMID:16602821; (TS28, knock-in reporter) PMID:24194600
- Crkl: (TS28, RNA in situ) PMID:16602821; (TS28, RT-PCR) PMID:14614146
- Il24: (TS28, knock-in reporter) PMID:24194600
- Tpp1: (TS28, knock-in reporter); (TS28, RT-PCR); 1 more
- Adipor2 (adiponectin receptor 2): (TS28, knock-in reporter); (TS28, knock-in reporter) PMID:24194600; 1 more
- Vps37d: (TS28, knock-in reporter) PMID:24194600
- Zwint: (TS28, RNA in situ) PMID:16602821
- Nr2f2: (TS28, RNA in situ) PMID:16602821
- Hes1: (TS28, RNA in situ) PMID:16602821
- Cnr2: (TS28, RNA in situ) PMID:16602821
- Ctdsp1: (TS28, knock-in reporter) PMID:24194600
- Clcn2: (TS28, RNA in situ) PMID:16602821
- Pkn1 (protein kinase N1): (TS28, knock-in reporter) PMID:24194600
- Pias4 (protein inhibitor of activated STAT 4): (TS28, RT-PCR) PMID:10854042
- Eed: (TS28, RNA in situ) PMID:16602821
- Bola1: (TS28, knock-in reporter) PMID:24194600
- Mrpl18: (TS28, knock-in reporter) PMID:24194600
- Mtch2: (TS28, knock-in reporter) PMID:24194600
- Mycn: (TS28, RNA in situ) PMID:16602821
- Sptbn2: (TS28, knock-in reporter) PMID:24194600
- Dnal4: (TS28, RNA in situ) PMID:16602821
- Lynx1: (TS28, RNA in situ) PMID:16602821
- Bcl11a: (TS28, RT-PCR) PMID:10757802
- Map2: (TS28, RNA in situ) PMID:16602821
- Prkcsh: (TS28, knock-in reporter) PMID:24194600
- Bmp6: (TS28, RNA in situ) PMID:16602821
- Sprr1b: (TS28, knock-in reporter) PMID:24194600
- Dnajc9: (TS28, knock-in reporter) PMID:24194600
- Lims1: (TS28, RNA in situ) PMID:16602821
- Glra2: (TS26, western) PMID:18854036; (TS26, western) PMID:19723784; 1 more
- Nova1: (TS28, RNA in situ) PMID:16602821
- Bclaf1: (TS28, RNA in situ) PMID:16602821
- Mrps16: (TS28, RNA in situ) PMID:16602821
- Gcgr: (TS26, RT-PCR) PMID:8156917
- Get1 (guided entry of tail-anchored proteins factor 1): (TS28, knock-in reporter) PMID:24194600
- Slit1 (slit guidance ligand 1): (TS28, knock-in reporter) PMID:24194600
- Chtf18: (TS28, knock-in reporter) PMID:24194600
- Klf7 (Kruppel-like transcription factor 7 (ubiquitous)): (TS28, knock-in reporter) PMID:24194600
- Psmg1: (TS28, knock-in reporter) PMID:24194600; (TS28, RNA in situ) PMID:16602821
- Slc18a1: (TS28, RT-PCR)
- Gnai1: (TS28, knock-in reporter) PMID:24194600
- Baiap2: (TS28, RNA in situ) PMID:16602821
- Ahctf1: (TS28, RNA in situ) PMID:16602821
- Brap: (TS28, RNA in situ) PMID:16602821
- Foxa3: (TS28, RNA in situ) PMID:16602821
- C130051G18Rik: (TS28, RNA in situ) PMID:16602821
- Nek7: (TS28, knock-in reporter) PMID:24194600
- Rad21l (RAD21-like (S. pombe)): (TS28, knock-in reporter) PMID:24194600
- Sart1: (TS28, knock-in reporter) PMID:24194600
- Nat8f5: (TS28, knock-in reporter) PMID:24194600
- Kera: (TS28, RNA in situ) PMID:16602821
- Daam2: (TS28, knock-in reporter) PMID:24194600
- Gpr12: (TS22, RNA in situ) PMID:12574419; (TS24, RNA in situ) PMID:12574419
- Pla2g4c: (TS28, RNA in situ) PMID:16602821
- Dnmt3a: (TS28, RNA in situ) PMID:16602821
- Gnaq: (TS28, RNA in situ) PMID:16602821
- Rhoj (ras homolog family member J): (TS28, RNA in situ) PMID:16602821
- Palb2: (TS28, knock-in reporter) PMID:24194600
- Sema6c: (TS28, knock-in reporter); (TS28, RT-PCR)
- Cplx1: (TS28, RNA in situ) PMID:16602821
- Ube2a: (TS28, knock-in reporter) PMID:24194600
- Parp16: (TS28, knock-in reporter) PMID:24194600
- Pttg1: (TS28, RNA in situ) PMID:16602821
- Katna1: (TS28, RT-PCR) PMID:30448058
- G3bp1: (TS28, knock-in reporter) PMID:24194600
- Tex2: (TS28, knock-in reporter) PMID:24194600
- Cfdp1: (TS28, RNA in situ) PMID:16602821
- Macf1: (TS28, RNA in situ) PMID:16602821
- Dhh: (TS28, RNA in situ) PMID:16602821
- Pard3: (TS28, knock-in reporter) PMID:24194600
- Snapin: (TS28, knock-in reporter) PMID:24194600
- Sema3c: (TS22, RNA in situ) PMID:21440680; (TS28, RNA in situ) PMID:16602821
- Nr3c1 (nuclear receptor subfamily 3, group C, member 1): (TS28, RNA in situ) PMID:16602821; (TS28, RT-PCR) PMID:30698747
- Akna: (TS28, RNA in situ) PMID:16602821
- Trpv4: (TS28, RNA in situ) PMID:16602821
- Csk: (TS28, knock-in reporter) PMID:24194600
- Dut: (TS28, RNA in situ) PMID:16602821
- Zfp334: (TS28, knock-in reporter) PMID:24194600
- Timm22: (TS28, knock-in reporter) PMID:24194600
- Fastkd5: (TS28, knock-in reporter) PMID:24194600
- Eif1b (eukaryotic translation initiation factor 1B): (TS28, knock-in reporter) PMID:24194600
- Mpp3: (TS28, knock-in reporter) PMID:24194600
- Neurod1: (TS28, northern) PMID:8816493
- Npff: (TS28, knock-in reporter) PMID:24194600
- Adgrl1: (TS28, RNA in situ) PMID:16602821
- Btd: (TS28, immunohistochemistry) PMID:16107307; (TS27, immunohistochemistry) PMID:16107307
- Wnk1: (TS28, RNA in situ) PMID:16602821
- Ndrg4: (TS28, knock-in reporter) PMID:24194600; (TS28, RNA in situ) PMID:16602821
- Fgfr3: (TS27, RNA in situ) PMID:8432397; (TS22, RNA in situ) PMID:8432397; 2 more
- Sdha: (TS28, knock-in reporter) PMID:24194600
- Ckmt1: (TS28, RNA in situ) PMID:16602821
- Sptssa (serine palmitoyltransferase, small subunit A): (TS28, knock-in reporter) PMID:24194600
- Mtss2 (MTSS I-BAR domain containing 2): (TS22, immunohistochemistry) PMID:18413296; (TS22, RNA in situ) PMID:18413296; 1 more
- Rgs2: (TS28, RT-PCR); (TS28, knock-in reporter)
- Ddr2: (TS28, RNA in situ) PMID:16602821
- Disc1: (TS28, immunohistochemistry) PMID:15381924
- Sec23a (SEC23 homolog A, COPII coat complex component): (TS28, RNA in situ) PMID:16602821
- 4933427D14Rik: (TS28, knock-in reporter) PMID:24194600
- Efemp2: (TS28, RT-PCR); (TS28, knock-in reporter)
- Atrnl1: (TS28, RNA in situ) PMID:14531729
- Cdkn1a: (TS28, RNA in situ) PMID:16602821; (TS28, RT-PCR) PMID:24013501
- Snx18: (TS28, knock-in reporter) PMID:24194600
- Nsun7: (TS28, knock-in reporter) PMID:24194600
- Gimap8: (TS28, knock-in reporter) PMID:24194600
- Chmp2b: (TS28, western) PMID:25698751
- Arf6: (TS28, RNA in situ) PMID:16602821
- Tbkbp1: (TS28, knock-in reporter) PMID:24194600
- Sv2b: (TS28, RNA in situ) PMID:15226823
- Mef2a: (TS28, immunohistochemistry) PMID:9013788
- Mdp1: (TS28, knock-in reporter) PMID:24194600
- BC006965 (cDNA sequence BC006965): (TS28, RNA in situ) PMID:16602821
- Erc2: (TS28, RNA in situ) PMID:16602821
- Camkk1: (TS28, RNA in situ) PMID:16602821
- Mapkap1: (TS28, knock-in reporter) PMID:24194600
- Prom2: (TS28, knock-in reporter) PMID:24194600
- Cnih2: (TS28, knock-in reporter) PMID:24194600
- Chrna7: (TS28, RNA in situ) PMID:16602821; (TS28, knock-in reporter) PMID:24194600
- Map3k7: (TS28, knock-in reporter) PMID:24194600
- Enah: (TS28, RNA in situ) PMID:16602821

Identifier: EMAPA:32678
Parent terms: part of brain
Child terms with annotated genes: brainstem nucleus (408); brainstem reticular formation (35); brainstem white matter (13)
